# GO0019887 protein kinase regulator activity

Organism: Mus musculus
Source: miEAA, miRWalk GO mature

microRNAs (4):
- mmu-miR-425-5p
- mmu-miR-223-3p
- mmu-miR-26a-5p
- mmu-miR-30e-5p
